Organism: Homo sapiens
Source: miEAA, NPInter mature

microRNAs (1):
- hsa-miR-106a-3p

microRNA set: LINC00221
